Phenotype: abolished U2/U5/U6 snRNP complex assembly
Species: Schizosaccharomyces pombe
Database: PomBase single-locus phenotype annotations
Description: A cellular process phenotype observed in the vegetative growth phase of the life cycle in which spliceosomal tri-snRNP complex assembly is abolished.
Identifier: FYPO:0003629
Synonyms: abolished U2/U5/U6 snRNP complex assembly during vegetative growth; abolished U2/U5/U6 tri-snRNP complex assembly abolished; U2/U5/U6 snRNP complex assembly abolished
Parent terms: is a abnormal ribonucleoprotein complex assembly

Genes whose perturbation gives this phenotype (1):
- prp2 (U2 small nuclear RNA auxiliary factor small subunit, U2AF-59): prp2-2 (amino_acid_mutation, Not assayed or wild type, Electrophoretic mobility shift assay data) PMID:12374752; prp2-C387Y (amino_acid_mutation, Not assayed or wild type, Electrophoretic mobility shift assay data) PMID:12374752
